cutaneous leishmaniasis
Mus musculus, Alliance of Genome Resources disease annotations

A leishmaniasis that involves skin infection caused by Leishmania species, resulting in one or more cutaneous lesions.

Identifier: DOID:9111
Synonyms: American Leishmaniasis; Asian desert cutaneous leishmaniasis; Cutaneous Leishmaniases; leproid leishmaniasis; New World Leishmaniasis; Old World Leishmaniasis
Parent terms: is a leishmaniasis
Child terms with annotated genes: mucocutaneous leishmaniasis (2)
Evidence codes: IEA electronic annotation

Associated genes (15):
- Cat (catalase): marker via orthology, IEA based on CAT (Hsa)
- Ccr5 (C-C motif chemokine receptor 5): implicated via orthology, IEA based on CCR5 (Hsa)
- Cd163 (CD163 antigen): marker via orthology, IEA based on CD163 (Hsa)
- Col1a1 (collagen, type I, alpha 1): implicated via orthology, IEA based on COL1A1 (Hsa)
- Foxp3 (forkhead box P3): marker via orthology, IEA based on FOXP3 (Hsa)
- Il10 (interleukin 10): marker via orthology, IEA based on IL10 (Hsa)
- Il17a (interleukin 17A): marker via orthology, IEA based on IL17A (Hsa)
- Lta (lymphotoxin A): implicated via orthology, IEA based on LTA (Hsa)
- Mmp2 (matrix metallopeptidase 2): marker via orthology, IEA based on MMP2 (Hsa)
- Slc11a1 (solute carrier family 11 (proton-coupled divalent metal ion transporters), member 1): implicated via orthology, IEA based on SLC11A1 (Hsa)
- Sod1 (superoxide dismutase 1, soluble): marker via orthology, IEA based on SOD1 (Hsa)
- Tlr2 (toll-like receptor 2): marker via orthology, IEA based on TLR2 (Hsa)
- Tlr4 (toll-like receptor 4): marker via orthology, IEA based on TLR4 (Hsa)
- Tlr9 (toll-like receptor 9): marker via orthology, IEA based on TLR9 (Hsa)
- Tnf (tumor necrosis factor): implicated via orthology, IEA based on TNF (Hsa)
